# T cell costimulation

Organism: Bos taurus
Source: Gene Ontology annotations
Aspect: biological process
Evidence codes: IBA biological aspect of ancestor; IEA electronic annotation; ISS sequence or structural similarity

The process of providing, via surface-bound receptor-ligand pairs, a second, antigen-independent, signal in addition to that provided by the T cell receptor to augment T cell activation.

Genes annotated directly (6):
- CAV1 (caveolin 1): involved in, ISS
- CD28 (CD28 molecule): involved in, IBA
- CD5 (CD5 molecule): involved in, IBA
- DPP4 (dipeptidyl peptidase 4): involved in, ISS
- ICOS (inducible T cell costimulator): involved in, IEA; IBA
- TNFRSF13C (TNF receptor superfamily member 13C): involved in, IBA

Genes annotated directly: involved in, IEA (7):
TMIGD2 CD274 CD80 VAV1 CARD11 HHLA2 TNFSF14

Further genes annotated to more specific terms (1):
CD81

Identifier: GO:0031295
Synonyms: T cell co-stimulation; T lymphocyte costimulation; T-cell co-stimulation; T-cell costimulation; T-lymphocyte costimulation
Parent terms: is a lymphocyte costimulation; is a positive regulation of T cell activation
Child terms with annotated genes: CD4-positive, alpha-beta T cell costimulation (1)
